# GGACCUC

Organism: Homo sapiens
Source: miEAA, miRBase Seed family mature

microRNAs (1):
- hsa-miR-6861-3p
